Organism: Homo sapiens
Source: Gene Ontology annotations
Aspect: molecular function
Evidence codes: IBA biological aspect of ancestor; IDA direct assay; IEA electronic annotation

Genes annotated directly (2):
- PHOSPHO1: enables, IDA PMID:15175005; IBA; IEA
- ALPL: enables, IDA PMID:2220817; IDA PMID:41145834; IEA

GO term: phosphoethanolamine phosphatase activity
Catalysis of the reaction: phosphoethanolamine + H2O = ethanolamine + phosphate.
Identifier: GO:0052732
Parent terms: is a phosphatase activity
